# TFAP2C (transcription factor AP-2 gamma)

Organism: Homo sapiens
Source: ChEA3 tissue library, pancreas
Content: genes co-expressed with the factor in samples of this tissue

Co-expressed genes (300):
CACNG2, DAW1, ADRB1, DLX6, FANCD2, SYT9, IFNL3P1, RP1-292B18.1, WNT3, IMPDH1P6, GABBR2, CELF5, EFR3B, TSPY5P, FGF8, RP11-534I8.1, MSX1, KXD1, PSG2, RP4-775C13.1, RPS20P35, RP11-113I24.1, LARP1BP1, GNAQP1, FMR1,
DNAJB5P1, RP11-1217F2.22, AC004386.4, MTHFD2P1, RP5-928E24.4, RP11-43P5.1, HMGN1P14, CTD-3233P19.8, RP11-329N22.2, FARSBP1, UBE2NL, CTD-2062F14.2, AC025263.3, OR2H2, RPS3AP46, RP11-104C4.6, UBE2HP1, RPL22P18, PPM1N, EMX2, CTD-2299E8.1, CYCSP35, MARK2P8, ZNF72BP, SVIL2P,
GPR85, PPP1R12BP1, RP4-673D20.6, RP6-159A1.2, RP11-266E8.2, RP11-420K14.1, EYA1, RP11-480O10.2, CTAGE12P, AC090453.1, CDY7P, AC091493.1, RP5-964H19.2, GBP1P1, VN1R8P, MTND4P13, RP11-159K7.1, PSMC1P3, SEC63P2, UBTFL9, MYOG, RPL7AP69, PRAMEF17, SLC25A48, HTATSF1P1,
OR7E55P, RP11-350G24.2, KRTAP5-4, RP11-307L3.2, NDUFB4P2, RPGRIP1, RP11-531F16.3, RPS5P7, AK6P2, RP11-628J14.1, RP11-638L3.4, GCM1, RP3-455H14.1, YWHAQP7, MTATP8P2, RP11-66N5.2, SCUBE1, TPT1P12, OR8B5P, ERHP1, ZNF736P11Y, RP11-382J24.2, BRD7P1, RP11-472B18.1, RPS3AP5,
ZNF66, AC008686.1, DASS-23B5.1, RP11-703I16.3, AC010733.5, OR7E148P, VEZF1P1, RP13-383K5.4, RP11-548N1.1, TUBB4BP7, RP11-93O17.2, MTND1P14, LYPD4, SERBP1P1, WIF1, RP11-342F17.2, FUCA1P1, RP11-532L16.1, ABC7-42418200C9.1, ZNF92P2, CMB9-14B22.1, MTND5P21, SLC35G3, CDC42SE1, RPS2P45,
SHLD2P2, OR7E21P, RP11-364M6.1, NPM1P14, HNRNPA1P47, TPT1P11, RP11-309P22.1, SDAD1P2, OR7E35P, MTND2P40, CDKL1, LMO3, OTUD4P1, RP3-341D10.1, CD3G, GRM3, HSP90AB3P, CRB1, RPL23AP19, RP11-347H15.2, SENP2, RP11-355O1.7, AC073264.10, ZNF284, RP11-883G10.1,
NIFKP4, AKAP17BP, KLLN, UBTFL11, AC073055.2, AC004938.5, RP11-256K7.1, ERBB4, SYCP3, CTD-2538A21.1, TBR1, SDHCP4, RP11-503N18.5, CT55, PPP1R2B, ZNF723, CCNL2P1, RP4-791C19.1, TEX56P, OPRK1, RHD, RPL6P21, EEF1GP3, HNRNPA1P28, SULT1A1,
MYADML, PDGFA, RP11-494M8.1, CIBAR1P1, RPL7P36, KB-1980E6.2, RHOXF2B, SHCBP1L, FAM110D, USF1, NT5C3AP1, DDX6P2, SRGAP2B, RNASEH2B, FGF18, GTF2IRD2P1, RP11-354K4.1, FAM76A, RP11-451G4.2, PPIL6, TUBBP2, SDC3, TMEM239, RP11-473P24.2, NPM1P11,
HMGB3P5, RP11-163G10.2, SPMIP2, BCDIN3D, PGK1P2, ZNF285, ARIH1, RP11-608O8.2, FKBP1C, ENO4, DCUN1D3, ZNF733P, ZNF688, RPL4P1, RP11-792A8.3, BCL10, AC017078.1, TTC39C, RP5-994D16.11, RP11-462L8.2, PCNX2, RPL23AP48, HNRNPA1P23, ZNF519P3, ZNF849P,
SLC13A1, RP11-21G15.1, RP11-516A11.1, EIF2S2P5, PMS2P5, CCNDBP1, CD47, GDPGP1, ELAVL3, ALG14, AC108039.1, ST13P3, RPS6P21, MIR9-1HG, RP11-613H2.2, RPL7AP31, MS4A10, RP11-383G6.4, DLX3, NAP1L1P2, BAG4, PGBD4, CNR2, AICDA, CDIN1,
EEF1A1P11, RP11-39C10.1, SLC60A2P1, YWHAZP3, SALL3, RP11-474L11.5, RAD51AP1P1, AC013470.6, SHLD2P1, MYO3B, NKX3-1, GSTA9P, NDUFAF4P2, TIAL1, TUBBP10, RP11-359H18.2, RPL7AP10, RP11-466F5.9, SPATA6, RP11-694O4.1, CSF2RA, BNIP3P8, MTND5P29, PCDH9, RP1-34L19.1,
ZNF680P1, ZNF736P1Y, RP11-129B9.1, RP11-112N23.1, RP11-349N19.2, INTS6, OFD1P17, AFMID, CNDP1, AC011043.2, AC011841.1, RP11-123C21.2, RPL7AP64, STAR, AC015688.3, RP11-114M5.1, RP11-179A10.2, GAN, ADNP, KCTD7, LRRC37A, AC083899.1, EEF1A1P31, DR1, CDR1
